Structure: larval olfactory receptor neuron Or82a
Species: Drosophila melanogaster
Database: Alliance of Genome Resources curated wild-type expression
Description: Larval olfactory receptor neuron (ORN) that expresses Or82a and outputs to larval uniglomerular projection neuron 82a in glomerulus 82a.
Identifier: FBbt:00100436
Synonyms: larval odorant receptor neuron Or82a; larval olfactory sensory neuron Or82a; larval ORN (Or82a); larval ORN Or82a; larval OSN (Or82a); larval OSN Or82a
Parent terms: is a olfactory receptor neuron of dorsal organ

Genes expressed here (1):
- Or82a (Odorant receptor 82a): (larval stage, in situ reporter) PMID:19502424
